# chemical compound accumulation: increased (2-(4-hydroxyphenyl)ethanol)

Organism: Saccharomyces cerevisiae S288C
Source: Saccharomyces Genome Database phenotype annotations

Genes whose perturbation gives this phenotype (1):
- ARO3 (3-deoxy-7-phosphoheptulonate synthase ARO3): reduction of function, classical genetics PMID:37454208

Parent terms: is a chemical compound accumulation: increased
